microRNA set: adrenergic receptor binding
Species: Homo sapiens
Database: miEAA, miRPathDB GO Molecular function mature

microRNAs (4):
- hsa-miR-642b-3p
- hsa-miR-491-5p
- hsa-miR-181a-5p
- hsa-miR-642a-3p
